cellular response to superoxide
Canis lupus familiaris, Gene Ontology annotations

Any process that results in a change in state or activity of a cell (in terms of movement, secretion, enzyme production, gene expression, etc.) as a result of a superoxide stimulus. Superoxide is the anion, oxygen-, formed by addition of one electron to dioxygen (O2) or any compound containing the superoxide anion.

Identifier: GO:0071451
Parent terms: is a response to superoxide; is a cellular response to oxygen radical
Child terms with annotated genes: removal of superoxide radicals (16)
Aspect: biological process
Evidence codes: IEA electronic annotation

Genes annotated directly (1):
- ADPRS (ADP-ribosylserine hydrolase): involved in, IEA

Further genes annotated to more specific terms (16):
- SOD2 (superoxide dismutase 2)
- PRDX1 (peroxiredoxin 1)
- A0A8I3PR58
- A0A8I3NHE7
- PRDX2 (peroxiredoxin 2)
- SOD3 (superoxide dismutase 3)
- MB (myoglobin)
- APOA4 (apolipoprotein A4)
- A0A8I3NP28
- MT-III (transcription initiation factor TFIID subunit 4)
- A0A8I3NXE5
- CYGB (cytoglobin)
- CCS (copper chaperone for superoxide dismutase)
- NQO1 (NAD(P)H quinone dehydrogenase 1)
- SOD1 (superoxide dismutase 1)
- A0A8I3S5X5
